Cell type: Ovarian carcinoma cells, Skin
Species: Homo sapiens
Database: singleCellBase
Papers: Estimation of immune cell content in tumour tissue using single-cell RNA-seq data
Tissue: Skin

Markers, PMID 29230012 (3):
- MCAM (melanoma cell adhesion molecule)
- WFDC2 (WAP four-disulfide core domain 2)
- EPCAM (epithelial cell adhesion molecule)
